# autosomal recessive spinocerebellar ataxia 31

Organism: Xenopus tropicalis
Source: Alliance of Genome Resources disease annotations
Evidence codes: IEA electronic annotation

An autosomal recessive cerebellar ataxia characterized by global developmental delay with hypotonia and variably impaired intellectual and language development that has material basis in homozygous or compound heterozygous mutation in the ATG7 gene on chromosome 3p25.

Associated genes (1):
- atg7 (autophagy related 7): implicated via orthology, IEA based on ATG7 (Hsa)

Identifier: DOID:0070412
Synonyms: ATG7-RELATED CONDITION; SCAR31
Parent terms: is a autosomal recessive cerebellar ataxia
